Organism: Schizosaccharomyces pombe
Source: PomBase single-locus phenotype annotations

Genes whose perturbation gives this phenotype (66):
- asf1 (histone H3-H4 chaperone Asf1): asf1-30 (amino_acid_mutation, microscopy) PMID:21324894
- cbf11 (DNA-binding transcription factor, CBF1/Su(H)/LAG-1 family Cbf11): cbf11(DBM) (amino_acid_mutation, Overexpression, microscopy) PMID:23555033
- cbf12 (DNA-binding transcription factor, CBF1/Su(H)/LAG-1 family Cbf12): cbf12delta1-394 (partial_amino_acid_deletion, Overexpression, microscopy) PMID:23555033; cbf12(DBM) (amino_acid_mutation, Overexpression, microscopy) PMID:23555033
- cdc10 (DNA-binding transcription factor, MBF transcription factor complex subunit Cdc10): cdc10-129 (amino_acid_mutation, Not assayed or wild type, microscopy) PMID:8838655
- cdc17 (ATP-dependent DNA replication ligase Cdc17): cdc17-K42 (amino_acid_mutation, Not assayed or wild type, microscopy) PMID:10588642; cdc17-20-175 (partial_amino_acid_deletion, Not assayed or wild type, microscopy) PMID:14752051; cdc17-32-175 (partial_amino_acid_deletion, Not assayed or wild type, microscopy) PMID:14752051; 2 more
- cdc18 (MCM loader): cdc18+ (wild_type, Knockdown, microscopy) PMID:10747035
- cdc2 (cyclin-dependent protein kinase Cdk1/Cdc2): cdc2delta (deletion, microscopy) PMID:2569363
- cdc22 (ribonucleoside reductase large subunit Cdc22): cdc22-M45 (unknown, Not assayed or wild type, microscopy) PMID:10588642; cdc22-M45 (unknown, Not assayed or wild type, microscopy) PMID:8838655
- cdc23 (MCM-associated protein Mcm10): cdc23-S424::TEV (fusion_or_chimera, Not assayed or wild type, microscopy) PMID:15941470
- cdc25 (protein tyrosine phosphatase Cdc25): cdc25-22 (amino_acid_mutation, Not assayed or wild type, microscopy) PMID:8838655
- cdt1 (DNA replication licensing factor Cdt1): cdt1-PIP28delta (amino_acid_deletion_and_mutation, Not assayed or wild type, microscopy) PMID:21493688; cdt1-PIP28A+4 (amino_acid_mutation, Not assayed or wild type, microscopy) PMID:21493688; cdt1-PIP28A5 (amino_acid_mutation, Not assayed or wild type, microscopy) PMID:21493688; 3 more
- cgs1 (cAMP-dependent protein kinase regulatory subunit Cgs1): cgs1delta (deletion, microscopy) PMID:18621924
- chk1 (protein kinase Chk1): chk1-S345A (amino_acid_mutation, Not assayed or wild type, microscopy) PMID:11553781
- cnd2 (condensin complex non-SMC subunit Cnd2): cnd2-1 (amino_acid_mutation, Not assayed or wild type, microscopy) PMID:12000964
- crb2 (DNA repair protein): crb2delta (deletion, microscopy) PMID:10648611
- crm1 (karyopherin/importin beta family nuclear export signal receptor Crm1): crm1-809 (amino_acid_mutation, Not assayed or wild type, microscopy) PMID:10588642
- csn1 (COP9/signalosome complex subunit Csn1): csn1delta (deletion, microscopy) PMID:16252005
- ctp1 (CtIP family endonuclease): ctp1-5A (amino_acid_mutation, Not assayed or wild type, microscopy) PMID:19804755
- eme1 (Holliday junction resolvase subunit Eme1): eme1delta (deletion, microscopy) PMID:40594858
- grx4 (CIA machinery monothiol glutaredoxin Grx4): grx4-C172S (amino_acid_mutation, Not assayed or wild type, microscopy) PMID:21531205; grx4-C35S (amino_acid_mutation, Not assayed or wild type, microscopy) PMID:21531205
- hsk1 (Dbf4(Dfp1)-dependent protein kinase Hsk1): hsk1-1312 (amino_acid_mutation, Not assayed or wild type, microscopy) PMID:11027263
- hst4 (histone deacetylase, Sirtuin family, NAD-dependent Hst4): hst4deltaC (partial_amino_acid_deletion, Not assayed or wild type, microscopy) PMID:34608864
- hub1 (ubiquitin-like protein modifier Hub1): hub1-4 (nucleotide_mutation, Not assayed or wild type, microscopy) PMID:15620657
- hus5 (small ubiquitin-like modifier-conjugating enzyme Hus5): hus5.62 (amino_acid_mutation, Not assayed or wild type, microscopy) PMID:12597774
- klp5 (kinesin-8 family plus-end directed microtubule motor Klp5): klp5delta (deletion, microscopy) PMID:18799626; klp5-NLSmut (amino_acid_mutation, Not assayed or wild type, microscopy) PMID:18799626
- klp6 (kinesin-8 family plus-end directed microtubule motor Klp6): klp6-NLSmut (amino_acid_mutation, Not assayed or wild type, microscopy) PMID:18799626
- lem2 (LEM domain nuclear inner membrane protein Heh1/Lem2): lem2delta (deletion, microscopy) PMID:22540024
- lkh1 (dual-specificity): lkh1delta (deletion, microscopy) PMID:17362205
- lsc1 (Lsk1 associated cyclin): lsc1delta (deletion, microscopy) PMID:17502918
- lsk1 (P-TEFb-associated cyclin-dependent protein kinase Lsk1): lsk1-K306R (amino_acid_mutation, Not assayed or wild type, microscopy) PMID:17502918
- mak1 (phosphorelay sensor kinase Mak1): mak1delta (deletion, microscopy) PMID:20919928
- mak2 (phosphorelay sensor kinase Mak2): mak2delta (deletion, microscopy) PMID:20919928
- mak3 (phosphorelay sensor kinase Mak3): mak3delta (deletion, microscopy) PMID:20919928
- man1 (LEM domain-containing protein Man1): man1delta (deletion, microscopy) PMID:22540024
- mcm2 (MCM DNA helicase complex subunit Mcm2): mcm2+ (wild_type, Overexpression, microscopy) PMID:10588642; cdc19-D1 (partial_amino_acid_deletion, Knockdown, microscopy) PMID:10588642; cdc19-D3 (partial_amino_acid_deletion, Knockdown, microscopy) PMID:10588642; 2 more
- mcm4 (MCM DNA helicase complex subunit Mcm4): cdc21-M68 (unknown, Not assayed or wild type, microscopy) PMID:11027263; mcm4-DA (amino_acid_mutation, Not assayed or wild type, microscopy) PMID:11973289; mcm4-KA (amino_acid_mutation, Not assayed or wild type, microscopy) PMID:11973289; 1 more
- mid1 (anillin-related medial ring protein Mid1): mid1-(1-800) (partial_amino_acid_deletion, Not assayed or wild type, microscopy) PMID:22427686
- mmi1 (YTH family RNA-binding protein Mmi1): mmi1-R351E (amino_acid_mutation, Not assayed or wild type, microscopy) PMID:28765164; mmi1-R381E (amino_acid_mutation, Not assayed or wild type, microscopy) PMID:28765164; mmi1-deltaYTH (unknown, Not assayed or wild type, microscopy) PMID:29424342
- mpr1 (histidine-containing response regulator phosphotransferase Mpr1): mpr1-H221Q (amino_acid_mutation, Not assayed or wild type, microscopy) PMID:20919928
- mug14 (adducin, involved in actin cytoskeleton organization): mug14delta (deletion, microscopy) PMID:34086083
- npp106 (nucleoporin Npp106): npp106delta (deletion, microscopy) PMID:9372936
- ofd1 (2-oxoglutarate and Fe(2+) dioxygenase domain-containing protein 1): ofd1-H142A,D144A (amino_acid_mutation, Not assayed or wild type, microscopy) PMID:29083304; ofd1delta (deletion, microscopy) PMID:29083304
- orc1 (origin recognition complex subunit Orc1): orp1-4 (unknown, Not assayed or wild type, microscopy) PMID:10747035; orp1-4 (unknown, Not assayed or wild type, microscopy) PMID:10588642
- pds5 (sister chromatid cohesion factor Pds5): pds5delta (deletion, microscopy) PMID:11861765
- php3 (CCAAT-binding factor complex subunit Php3): php3-L12R (amino_acid_mutation, Not assayed or wild type, Chromatin immunoprecipitation experiment) PMID:39747188
- php5 (CCAAT-binding factor complex histone fold subunit Php5): php5-A112D,R113D (amino_acid_mutation, Not assayed or wild type, Chromatin immunoprecipitation experiment) PMID:39747188
- pim1 (RCC1 family Ran GEF): pim1-d1 (unknown, Not assayed or wild type, microscopy) PMID:22540024
- pka1 (cAMP-dependent protein kinase catalytic subunit Pka1): pka1delta (deletion, microscopy) PMID:18621924
- pol1 (DNA-directed DNA polymerase alpha catalytic subunit POL1): pol1-delta-BlockIII (partial_amino_acid_deletion, Overexpression, microscopy) PMID:8590799; pol1-delta-BlockI-III (partial_amino_acid_deletion, Overexpression, microscopy) PMID:8590799; pol1-1 (unknown, Not assayed or wild type, microscopy) PMID:10588642; 1 more
- pol5 (DNA-directed DNA polymerase Pol5): pol5+ (wild_type, Overexpression, microscopy) PMID:16816948
- prr1 (stress-responsive DNA-binding transcription factor Prr1): prr1-D418N (amino_acid_mutation, Not assayed or wild type, cell growth assay) PMID:11129048; prr1delta (deletion, microscopy) PMID:22344694
- rad17 (RFC-like checkpoint protein Rad17): rad17delta (deletion, microscopy) PMID:10648611; rad17-K118E (amino_acid_mutation, Not assayed or wild type, microscopy) PMID:11313455
- rad26 (ATR checkpoint kinase regulatory subunit Rad26): rad26delta (deletion, microscopy) PMID:10648611; rad26-F18A-DEE15,24A-KKRK203-206AAAA (amino_acid_mutation, Not assayed or wild type, Western blot assay) PMID:41729970; rad26-delta30-KKRK203-206AAAA (amino_acid_deletion_and_mutation, Not assayed or wild type, Western blot assay) PMID:41729970
- rad3 (ATR checkpoint kinase Rad3): rad3delta (deletion, microscopy) PMID:10648611
- rad9 (checkpoint clamp complex protein Rad9): rad9delta (deletion, microscopy) PMID:10648611
- red5 (zinc finger CCCH domain-containing protein): red5deltaC332-376 (partial_amino_acid_deletion, Not assayed or wild type, microscopy) PMID:23658229
- rps2302 (40S ribosomal protein uS12): rps2302-P62A (amino_acid_mutation, Not assayed or wild type, microscopy) PMID:29083304
- rum1 (CDK inhibitor Rum1): rum1+ (wild_type, Overexpression, Western blot assay) PMID:10388806
- saf5 (protein saf5): saf5delta (deletion, microscopy) PMID:24298023
- sal3 (karyopherin/importin beta family nuclear import signal receptor Sal3): sal3delta (deletion, microscopy) PMID:12399381; sal3-33 (unknown, Not assayed or wild type, microscopy) PMID:22268381
- sla1 (La-motif domain-containing protein): sla1deltaC229-298 (partial_amino_acid_deletion, Not assayed or wild type, microscopy) PMID:14745200
- spd2 (ribonucleotide reductase (RNR) inhibitor family): spd2delta (deletion, microscopy) PMID:24652833
- ssp1 (calcium/calmodulin-dependent (CaMKK) protein kinase Ssp1): ssp1delta (deletion, microscopy) PMID:24451546
- top2 (DNA topoisomerase II): top2-26-40/SV-delta-Xba (amino_acid_insertion_and_deletion, Not assayed or wild type, microscopy) PMID:1332977; top2delta(1-74) (partial_amino_acid_deletion, Not assayed or wild type, microscopy) PMID:1332977
- trz1 (3' tRNA-processing endonuclease tRNAse Z L2 Trz1): trz1-deltaN-EGFP (partial_amino_acid_deletion, Not assayed or wild type, microscopy) PMID:21208191; trz1-deltaN138-EGFP (partial_amino_acid_deletion, Not assayed or wild type, microscopy) PMID:21208191; trz1-deltaN199-EGFP (partial_amino_acid_deletion, Not assayed or wild type, microscopy) PMID:21208191
- wee1 (protein kinase Wee1): wee1+ (wild_type, Overexpression, microscopy) PMID:15629716

Further genes annotated to more specific terms (22):
bir1 bqt4 bub3 cds1 clr1 clr2 clr3 cut3 cwh43 klp9 mob1 ned1 opi10 pap1 pcf1 pps1 raf1 red1 rgf1 set9 sin1 srk1

Phenotype: normal protein localization to nucleus during vegetative growth
A cell phenotype observed in the vegetative growth phase of the life cycle in which the localization of a protein to the nucleus is normal (i.e. indistinguishable from wild type).
Identifier: FYPO:0000838
Synonyms: normal protein localisation to nucleus during vegetative growth
Parent terms: is a normal protein localization during vegetative growth; is a normal protein localization to nucleus
Child terms with annotated genes: normal protein localization to nucleus during cellular response to oxidative stress (5); normal punctate nuclear localization during cellular response to ionizing radiation (2); normal protein localization to nucleus during mitosis (3); normal protein localization to nuclear envelope during vegetative growth (2); normal punctate nuclear protein localization (7); normal protein localization to nucleus during cellular response to hydroxyurea (1); normal protein localization to nucleus during cellular response to calcium ion (3); normal protein localization to nucleus during cellular response to heat (1); normal protein localization to nucleus during mitotic interphase (2)
